Gene list: cd79b
Organism: Homo sapiens
Source: Harmonizome dataset GeneRIF Biological Term Annotations
Set type: biological term
Association: gene-biological term associations from literature-supported statements describing functions of genes
Measurement: association by literature curation
CD79b molecule, immunoglobulin-associated beta. The B lymphocyte antigen receptor is a multimeric complex that includes the antigen-specific component, surface immunoglobulin (Ig). Surface Ig non-covalently associates with two other proteins, Ig-alpha and Ig-beta, which are necessary for expression and function of the B-cell antigen receptor. This gene encodes the Ig-beta protein of the B-cell antigen component. Alternatively spliced transcript variants encoding different isoforms have been described. [provided by RefSeq, Jul 2008] (NCBI Entrez Gene Database, 974)

Genes (5):
- CD79A (CD79a molecule)
- CD79B (CD79b molecule)
- CARD11 (caspase recruitment domain family member 11)
- PIK3CG (phosphatidylinositol-4,5-bisphosphate 3-kinase catalytic subunit gamma)
- MYD88 (MYD88 innate immune signal transduction adaptor)
